# HCC-44

Organism: Homo sapiens
Source: Harmonizome dataset COSMIC Cell Line Gene Mutation Profiles
Set type: cell line
Association: gene-cell line associations by mutation of gene in cell line
Measurement: gene mutation by data aggregation

Genes (555):
CHRND, FLG2, CYTH1, ITGA2, CSF2RB, LYZL6, CDH12, PLEKHG2, HARS1, IMPG2, SLC5A11, ZNF157, NDUFS6, CRACD, SLC22A13, USP30, SECISBP2L, PIEZO1, ADGRL3, ERLIN1, RIPK4, OR12D2, POU5F2, ZFHX4, WDR93,
CLMN, SI, CARD14, DQX1, SH2D4B, ANAPC13, R3HDM2, OR10H5, INTS7, MUC12, ZNF318, SLC2A14, LZTR1, RFX8, KLF7, LRP1B, ANO6, MGA, FSCB, PRTFDC1, EP300, PHKA2, TEAD2, HLCS, B4GALT5,
ADSL, CPNE7, BASP1, UCHL5, ZIM2, JAM2, FBXO30, TPTE, RUNDC3B, KIF1A, PRRC2B, METAP1D, DHX16, A2M, COL5A3, OGDHL, SPTAN1, VSTM2A, SLC14A2, KCNH1, SLC2A11, P2RX1, FREM3, DNAH5, DNAH1,
HCN1, ARGLU1, SEMA3D, ZDBF2, TMEM242, ARHGAP33, TRPM2, APC2, WNT5B, MTBP, KYAT3, INTS6, NRP2, TTN, ZDHHC21, ZDHHC6, ZNF536, PZP, ZC2HC1C, HERC2, COL2A1, TMEM105, RCBTB1, OC90, ADGRV1,
RAI1, MPRIP, ZNF488, FLRT2, LRRIQ1, TCHH, ZNF610, RNF182, ANKS1B, EIF2B5, URGCP, ACE, WFS1, JUP, CAD, PCDHGA4, CDKL4, RAPGEF5, VCP, DSP, SERPINA9, ZNF208, RNF212, TUFT1, PASK,
ATP6V1E2, OR10G2, TMTC1, ECM2, CSMD3, ABCC4, WDFY3, ENTR1, CCDC13, PUM3, OR14A16, KATNIP, NDFIP2, TRAP1, PPP4R2, ACTC1, MARS2, RASA1, DCAF4L2, AGA, MRPS22, ACTR3B, ITPRID2, SEMA4G, RIOK3,
CEP295, WDR87, NOXA1, TRAF2, TLR5, SORBS1, ARHGAP25, LGI4, ACSM3, CLDN11, ATP5MGL, PLEKHS1, DOCK2, CACNB2, FBXO39, KRAS, HERC1, WDPCP, FAM171B, POSTN, EFHC2, SATB2, SLC8A1, SV2B, EHMT2,
CCDC144A, HHLA1, ZSCAN18, SLC12A5, KALRN, SPEG, MAP1B, UNC5B, MAP4K4, HAS1, RNF157, SPATA31D1, UNC5D, KNTC1, OR3A1, GCK, DCST2, SMR3B, ATXN7, INPP5A, OR2F2, KCTD2, RCOR2, AKAP9, DKK1,
TMEM161A, MED13, TSHR, CLIP1, CCDC73, ASIC2, CPNE4, MEP1A, DPP8, PDE6A, ZNF730, SNUPN, NIPBL, RTL3, DSCAM, PEG3, ZNF280D, LRP6, MUC21, TRPM1, WNT11, CASP8, SPAG16, GPRASP2, FGD5,
PROM2, CSN3, COL12A1, TARS1, CNPY3, FABP6, LRIT1, ACVR1, NBEA, SLF1, FRYL, TRAPPC4, MGAM, ATP1A2, CLDN10, OR52B6, LIG1, ALAS2, CAPG, TSHZ3, BCAR3, ZNF454, CLIP2, FBXL13, ZSWIM5,
PAIP2B, ABCB5, SLC26A9, ZNF230, DNTTIP2, GATM, PITHD1, UPF1, FARP2, SMARCAL1, CCDC180, SCAF1, IFI44, VEGFC, AHNAK2, KATNA1, GPATCH1, CHN1, OR11H12, OR52K1, DHODH, CDYL2, ZNF99, SALL3, SLC12A4,
UBXN4, TAF9B, OR10J5, MDC1, EOMES, SCFD2, MED12L, COMMD8, PIK3R5, DCLRE1B, TNKS, RASAL2, DMXL2, TRIM58, LRRC4B, HDAC9, HPSE2, GLRA2, ICOSLG, CRYGB, ASXL3, VEGFD, TRPC5, ROBO3, CDHR2,
NDUFAF4, ADGRF4, APOB, SPHKAP, VRTN, NBAS, KRT10-AS1, OR6Y1, EPHA1, DPYSL4, CYP7B1, TEX101, FAM13C, FBXO33, ZNF442, HJURP, SGCD, PCDHA11, ZNF280B, KCNA6, STON2, MED6, RTEL1, CSMD1, COBL,
RSPH14, CES5A, TGFBR1, RBM10, CACNA1B, EGFR, TPM3, ZC3HAV1, PCDHGB2, PYROXD2, NCAPH2, SLC4A2, EVPL, SLC25A24, TEX14, DDI2, NHEJ1, ABL2, OLFML2B, XDH, UBE2D1, MYO6, UQCRFS1, ZNF8, ACO1,
CDC42BPB, CD1B, NCAM1, SLC12A2, SYNPO2, HYDIN, ITGA2B, FSHB, EIF3B, DHX36, AASS, UGT2B28, VPS13D, PLA2R1, ADGRB2, OR4D6, ABCF3, ISX, MYO18B, ABCA5, TYW1, ABCA3, NTRK3, TIMELESS, HOXB1,
OR4K17, ATP2B2, SLC10A5, GPX4, SCUBE3, NEIL3, NAPSB, WHRN, DDI1, PCDH17, NBPF10, OR2V2, ANKRD30A, OR4A47, POM121L2, TSPEAR, USH2A, FADS2, CLCN2, MED12, TOGARAM2, PHF14, SCN2A, AXIN1, OR2L2,
NIP7, OR2C3, LYPD3, LRRC43, INHBC, CACNA1I, EPPK1, ANK2, UFD1, KRTAP26-1, ANXA6, ZC3H18, DNAH14, CD8B, KRTAP10-7, GABRA6, LRP5, RPL14, NLRP5, BCL3, UNC5A, PKHD1L1, CDKL5, OR2M5, PKHD1,
ZNF695, UBXN8, RET, TP53, SNTG2, KRTAP9-9, SPATA31D4, HOXA3, APBA2, SPEF2, ARHGEF26, VCPIP1, FBXO3, SLC24A2, BDH1, CNTN6, STAB1, COL6A3, MITF, AP4B1, DDX28, MKX, LGALS3BP, NPBWR1, SNX13,
ERMAP, LCE1C, TESPA1, BIRC6, LRPPRC, SEC14L1, FAM184B, ESRRG, ZNF600, ANKS6, GPX5, SPESP1, CACNA2D1, DENND2D, PFKP, FAM133A, ZNF281, OR2T34, CPXM2, MTHFD1, MYH2, DYRK1A, AGBL3, TRPA1, TGFBRAP1,
THOC2, C8B, PCDH8, RGS22, ZNF256, DOCK4, COL5A1, TOGARAM1, EIF5B, ATP10D, ASPM, FOXP2, OR10J1, USHBP1, PCDHGB4, CD96, MARCHF10, SAMD11, PPP1R12B, AATF, KRT15, VPS13B, MRPS18C, MYH14, MKNK1,
XPO5, PLEKHA6, GRIK1, DPYS, HERC4, DNAH6, NCKAP1L, TFRC, CLCN7, KEAP1, ENPP7, MUC17, PLPPR4, AHRR, CREB5, BCL2L12, DYNC1LI2, LRRC4, CABIN1, STIL, CDC20B, SLC4A8, PCDH20, DNAH11, OSR2,
SCN2B, MYH4, CACNA2D2, PAPPA, ITGAD, THBS2, EPB41L3, NPM3, DPP10, TDRKH, USP6NL, ITGAE, ADAMTSL2, C9, ACO2, OR2AK2, TNRC6C, NEK11, AOAH, NAV3, ABCA13, HTR3E, DCAF16, TMBIM6, VPS4A,
GABRP, NPSR1, USP20, ZNF709, FREM2
